# ZNF121 (zinc finger protein 121)

Organism: Homo sapiens
Source: ChIP-Atlas target genes
Method: ChIP-seq peaks within 1 kb of the transcription start site, averaged over public experiments; at most 1,000 genes are listed

Genes ranked by mean peak score (1000):
ZWILCH, RPL4, SPACA9, AK8, MTFR2, TMEM14B, SIRT2, NFKBIB, ZNF668, ZNF646, CASC3, TNFAIP3, ZUP1, GALNT11, HLCS, TMEM80, DEAF1, SUOX, RAB6A, CEBPG, ABCC5, ZNF260, FBXO31, RPN2, STXBP1,
BHLHA15, ZFAND2A, SLC25A23, LIMA1, SLC39A1, CREB3L4, PDCD6, ABCC6, TMEM187, BTRC, ELL, RPS29, TZMP1, PHYH, PPIH, TMTC3, CEP290, TATDN1, NDUFB9, RASSF7, LMNTD2, PTGR2, IL1RAP, SLC17A5, MRTO4,
EMC1, NPAS4, IQSEC3, MIA2, TUBD1, RPS6KB1, ANAPC11, ALYREF, LRRC27, APC, MPC1, ZFYVE16, ACAT1, PARP11, OCEL1, AHCY, VSTM2B, IER3IP1, HECTD4, CEP68, ZNHIT1, PLOD3, LAMA5, KIF6, COMT,
CEP85L, SF3A2, PLEKHJ1, CHUK, GET1, COQ7, TMPRSS9, ATP5MC2, CEP70, TRA2A, CTBS, MELK, CLCC1, GABARAPL1, SPEN, KIFC2, ZFTRAF1, MINAR1, STK38, AFF4, ABCD4, CMC2, ADPRHL1, VDAC3, IQGAP2,
ZNF699, VIRMA, HERC2, SLC27A5, GRAMD1A, ATXN2L, TATDN3, NSL1, USP8, PSMG3, HMG20B, XKR7, GGCT, NUS1, RAC1, PHYKPL, NEMF, TP53I3, B4GALNT3, HEATR3, ANAPC1, CCSER2, RAB11FIP1, DRG2, HAPSTR1,
STOX1, ATXN10, TNFRSF10D, ZSWIM4, GPX4, NOL3, CDYL, CDAN1, PPP1R8, AGTR1, AFG1L, SLC7A2, RRP1, TBX2, PIK3CB, TRIM56, EPB41L3, PTCD2, MRPS27, FBXO22, ARHGEF11, BAG6, PDE8A, IQCE, MTR,
ZNF527, ATOH7, SPAG1, UPF3A, KLHL23, INO80, SNX29, PDE4DIP, PHACTR4, COX20, SQSTM1, MGAT4B, MISO1, BOD1L1, SFXN2, MAT2A, ARL3, UBXN8, SRRT, SNX8, PALM3, RPL32, TMUB2, BAX, GABARAPL2,
FAM161B, COQ6, YJU2B, DALRD3, MAF1, PELP1, GNE, STRN3, AP4S1, AGRN, CCZ1, CCZ1B, DNM3, NFATC2, MRS2, BEND3, TEN1, ACOX1, ZSCAN22, SLC17A1, ECSIT, NXN, KANK2, GNA12, E4F1,
FAM86B1, RETSAT, UMPS, NFKBID, HCST, NANS, BNIP3L, TMEM254, MYRF, STRADA, PPP2R1A, IFFO2, DAGLB, SLC25A15, CCDC116, TTC31, CCDC142, SLC12A4, MKRN2, ARL2, ABCC2, WRNIP1, WDR18, CEP78, ALDH18A1,
POLR2J3, FBXL18, NRF1, PGAM5, UXS1, CHKB, LLPH, CNP, EFEMP2, BMS1, HEATR5A, WNK2, ST20-MTHFS, DCAF1, NMRAL1, HMOX2, SLC31A2, ATG5, EIF2B3, SMARCB1, NKD1, GMNN, FBXO30, SEC14L4, RCAN3,
LRRC15, ITGB3BP, GSTM4, EFCAB7, AGMAT, GADD45GIP1, PNN, MYH7B, GSS, RNF6, SELENOH, RRM2, MYL6, PON2, HELZ2, FKBPL, CENPH, SMYD5, TOP2A, ZNF286A, KREMEN1, CARD9, PSMG1, HTR5A, RAD54B,
TOMM22, TENT4A, ZNF343, EGR2, ALG10B, ZBED1, PLK4, RHBDL2, NMNAT1, LZIC, DNAH14, LRRC8D, SH2D3A, MPC2, DCAF6, ARPC1B, GAMT, ARL17B, ARL17A, RPS7, ACTR6, TYW1, SBDS, PRXL2B, CPLX2,
SPIRE2, HSBP1L1, WDSUB1, RRP7A, STRAP, S100A10, ZNF337, TPD52L2, RABGEF1, ZNF25, SHLD2, HMGN4, SSTR2, FAM161A, PRR5, SEC23A, ZKSCAN5, PRRC2B, RAB37, ATP6AP1, GLIS2, SLCO4C1, DGCR8, PSTK, TGDS,
STX16, RABAC1, RCCD1, AHCTF1, HOMEZ, PSMB4, MRPL41, INTS8, EFHD1, RRAGD, RRM1, INSM2, ADCK1, TCHP, DBNL, CDH24, IQCN, PABPN1, LCAT, TOMM6, OCLN, TMEM62, PYCR1, MROH8, GHDC,
IL12RB1, SKP1, GTF3C2, S100A13, CHTOP, CIBAR1, FANCA, L3MBTL1, TMEM106C, RNF187, GPATCH4, TBC1D13, ESPL1, NOL12, IKBIP, APAF1, THTPA, MBP, RELL1, PRMT3, DHX37, BCAM, SLC2A9, CKAP2, ZNF592,
ANXA11, MCAT, LIMS2, PROCA1, LINGO1, HSPA4L, ZC3H14, STAT1, ROPN1L, DHRS3, TYW1B, KAT5, HIVEP2, TESK2, RTN2, CADPS2, COPS7A, ANKRD36, GINS2, PGS1, CA12, SLC67A1, NDUFB7, ZNF225, ADAT1,
PPP1R13L, DYRK2, TOM1, ACBD6, ATR, SND1, LRIG1, ZNF655, HAT1, HLF, LIN37, INTS1, DBF4B, TRIM74, TLE2, NUDT17, ENKUR, DIPK1B, TXNL4B, DHX38, CHGB, SPACDR, FOXJ2, CTDP1, MRTFA,
TMEM183A, MTRNR2L2, IPPK, EPB41, CDC34, TK1, RNF216, PNKP, AMZ2, MLXIP, RPS15, LMNB2, LAMC1, KDELR3, MRPL20, ARL6IP1, ARHGAP40, TRIM47, SLC2A8, ZDHHC17, CFLAR, EP400, CCDC57, CES1, SULT1A4,
SULT1A3, STPG1, NIPAL3, F2, COX10, HMGN2, TRIM50, MTFR1, CTSH, MBOAT4, SCAMP2, LNPEP, DIAPH1, RBM43, OTUD5, CELSR3, SMARCC2, ALDH9A1, MIDEAS, COPB2, GTF2H3, EIF2B1, GLUD1, TEFM, DACT1,
TRPC4AP, TAP2, C9orf40, SF3B5, ZMYM1, UBE2V2, DNAJC1, ZNF48, DYNC2LI1, ZNF566, RSPH3, ZNF28, CUEDC1, RNF168, POGK, PLK3, CRCP, FBXO9, ASB13, TNFSF10, SLX9, ZNF790, ATRN, IGF2R, THBS4,
MTX3, UBR7, GON7, TMEM50B, MPP2, MASP2, SLC13A3, SCARA5, PSMA6, ABCF1, NDUFAF1, ALG9, TROAP, PEBP1, OXSR1, IRF2BPL, TMEM42, SGK3, TCF25, POP7, MTHFR, CALCOCO2, MAP1LC3B, L1CAM, FLT3LG,
CILP2, COA6, ATP6V0A1, TBL2, MRPL38, CLUL1, EPRS1, SCAF11, SAMD10, GPR4, CPPED1, ALG10, BEST4, MED11, CA5A, GRTP1, CALR3, C19orf44, TCP11, MCF2L, LRG1, CTCF, ZMPSTE24, PTS, TMEM50A,
PIK3CD, H6PD, MYO1B, NPHP3, EPHB3, SYNRG, XPR1, PPIL4, MAFK, VPS37D, APOC2, SLC2A1, NTSR2, NEU1, PLEKHH3, ZNF335, STAM, MFN1, SNRPC, SLC25A17, SPRYD7, RGS2, MTARC1, ITFG2, ADGRA3,
TMEM242, PARL, KATNA1, TMEM14C, KLHDC4, BCL2L12, ADCY6, SPACA6, TRIP4, NHLRC1, SEZ6L2, ASPHD1, SAXO1, RRAGA, KCNIP2, COMMD1, CCT4, ZNF497, CYB561D1, CAPNS1, PRDM15, BMP2K, GUK1, CX3CL1, MUC1,
SERBP1, NME1-NME2, NME1, HAP1, NUF2, CCDC125, ANKRD36C, PEX39, TM9SF3, ENTPD7, ABT1, BARHL1, PGD, ZFAND3, TMC7, PCID2, CUL4A, SIRT5, TM2D2, ADAM9, STAT6, AK7, SDHB, USP30, STX18,
SLC25A45, IL17RB, CHDH, GFRA1, FOXK1, WDR89, GMDS, CSRNP1, DISP1, TACC1, NEK3, DPY19L4, GTF2H2C_2, GLRA1, UQCC1, TMEM9B, PMS2, DTWD2, CYTH1, SLC45A4, MTF2, MAN2A2, HDDC2, GTF2H2C, PSMD3,
EIF2D, THOC3, LYPLAL1, HECTD1, FANCG, ANKRD50, SYT5, OTULINL, ICAM4, AARS2, ERCC1, FAM193A, ADAM15, DCLRE1B, AP4B1, ZNF688, NMD3, SKP2, LMBRD2, NRSN2, POLR2G, MTF1, METTL18, FIRRM, TAF1B,
SHISA5, PAF1, HINT1, G2E3, DLX2, TMEM160, RANBP3, DYNC2I2, TRMU, NTAN1, MED16, ANAPC4, ACOT12, IGF1R, DCP1A, ZNF571, ZNF540, FRA10AC1, TBC1D2B, SNX17, NID1, HIGD2A, EIF2B4, RNF144A, IL17D,
BAK1, AMN1, ELMOD2, MOB4, ADAMTSL5, PFKL, CASP8AP2, TTC21B, TRMT10A, NOP16, TONSL, MKNK1, BRWD1, USP40, TIGD1, EIF4E2, CCDC91, SNRNP25, POLR3K, PELATON, PTPN18, DNAJC22, ZNF219, PHF3, NUP210,
SDCBP, DYNLRB1, GINS1, METTL21A, RFK, SOD2, SF3A3, PHOSPHO1, RPL37, PEX3, ADAT2, MRPL21, IGHMBP2, PKD1, AKAP19, KIFBP, BLVRA, ZNF638, HEXA, CCDC124, STAM2, FAM86B2, LOC100129484, GBA1, PIP4P1,
PDIA6, ANXA4, DDIT4, EIF1, SEMA4B, SH2D6, C1RL, H4C15, H4C14, MED23, GGACT, ZMIZ2, OGG1, GPATCH3, ZRANB3, R3HDM1, NAA25, DPM3, CARHSP1, CMTM6, ZNF529, RIPOR1, DCTN4, SIAH1, POLR2H,
CCNL1, PDZD9, RBM28, GRHPR, AP3B1, G6PC1, DHRS4, USP45, GPD1L, ARL4A, PNPLA6, CEP41, ANAPC5, FCGRT, NBEAL1, KIF16B, GIGYF1, NECTIN2, MAP4, HDAC1, CBX1, PHF11, MTRNR2L8, KLHL32, HIP1,
ZNF84, PLEKHG6, PARP2, CPN1, ZC3H4, PLK2, WDR33, TCFL5, RLN2, MAP3K8, SERHL2, GTF2H4, CASP10, ARHGAP45, CENPBD1P, SLC25A13, HSP90AB1, GTF2H2, BLOC1S2, APOB, UNC45A, RTBDN, REPS1, SULT1A1, SHKBP1,
NDUFS3, KBTBD4, TNIP1, NOL7, MMD, AURKAIP1, PNP, UIMC1, MRPL44, TRMT10C, MRPL39, TMEM230, BCDIN3D, ACBD4, PRPSAP2, SORBS2, RABGGTA, CFAP298-TCP10L, CFAP298, NEK11, ASTE1, RPL31, PYM1, IGSF10, BCAP29,
RPL5, IL34, KHNYN, CBLN3, QTGAL, UBE2Q1, RNF7, CCDC88A, LHPP, TFAM, CCDC59, SF3B1, LENG1, EVA1C, RPL19, NAT1, MRAS, CRLS1, ZNF165, SLC6A4, IDI1, TLE5, NSFL1C, DDX19B, GANAB,
TMEM248, NFILZ, NANP, ZBTB45, EXOSC8, ALG5, LZTS3, GNL2, GNB2, DNMT3A, PPP1R3G, ACSL3, WIPI2, TMEM41A, SRRM3, IPO4, APOF, ZNF382, REPIN1, ZNF233, NDUFAF4, CNOT10, USPL1, SH3BP2, RPS19,
HMGB1, TOR3A, COMTD1, DCP1B, FITM2, COA3, CNTD1, NPAT, HNRNPD, CYP19A1, ATM, C2orf42, MED4, BACC1, MRPL10, LRRC46, RAN, MED17, ABCG8, ABCG5, MYBL2, DRAM2, CEPT1, SEC31A, CMTR1,
FRG1, PLXNA3, FADS6, DYRK3, CDIP1, YARS2, MRPS35, LTBP3, LRP6, ZNF180, SLC35A3, ZNF292, YIF1B, PCNA, COX8A, CITED4, FOXO3B, CIAO2B, CES2, SRFBP1, FAM227B, DTWD1, BTBD1, PAXBP1, SVIP,
ZNF263, SCFD1, SRPK2, TPCN1, LYSET, RRM2B, MOAP1, CAPS2, ABCA7, LRRC59, ZC3H6, MTIF2, DCAF10, INTS12, HARS2, HARS1, GSTCD, SLC25A32, POLR3E, DCAF13, SLC24A1, LSM12, INTS14, AJUBA, SLC25A21,
VTA1, NMBR, GDAP1L1, GCFC2, TRAM1, MTO1, CDK9, CCNQ, ACOX3, ASNSD1, ASDURF, TRAPPC5, MRPL40, NAE1, DPP8, CLK3, SUSD2, IFIT3, SARAF, MPHOSPH10, MCEE, AP1B1, HIRA, ASNS, TMEM98
